Phenotype: palate
Organism: Danio rerio
Source: ZFIN single-gene phenotypes, by affected structure or process
Aspect: zebrafish anatomy
Anatomical cluster that is the upper roof of the mouth that is roofed by bones such as the parasphenoid, prevomer, metapterygoid, orbitosphenoid.
Identifier: ZFA:0005509
Parent terms: is a anatomical cluster; part of cranium
Child terms with annotated genes: metapterygoid (2); orbitosphenoid (2); parasphenoid (29)

Genes whose perturbation gives this phenotype (20):
- specc1lb (sperm antigen with calponin homology and coiled-coil domains 1-like b): (morphology) WT + MO2-specc1lb ZDB-PUB-141031-3; (shortened) WT + MO2-specc1lb ZDB-PUB-141031-3
- wnt9a (wingless-type MMTV integration site family, member 9A): (increased length) wnt9a<zf758/zf758> ZDB-PUB-160722-12; (decreased width) wnt9a<zf758/zf758> ZDB-PUB-160722-12; (chondrocyte size) wnt9a<zf758/zf758> ZDB-PUB-160722-12
- frzb (frizzled related protein): (decreased length) frzb<zf755/zf755> ZDB-PUB-160722-12
- wls (Wnt ligand secretion mediator): (increased width) wls<zf759/zf759> ZDB-PUB-160722-12; (decreased length) wls<zf759/zf759> ZDB-PUB-160722-12; (chondrocyte circular) wls<zf759/zf759> ZDB-PUB-160722-12; 4 more
- gnptab (N-acetylglucosamine-1-phosphate transferase subunits alpha and beta): (increased amount) WT + MO1-gnptab ZDB-PUB-150926-4
- faf1 (Fas associated factor 1): (morphology) WT + MO1-faf1 ZDB-PUB-110214-3; (morphology) WT + MO2-faf1 ZDB-PUB-110214-3
- pdgfra (platelet-derived growth factor receptor, alpha polypeptide): (hypoplastic) pdgfra<b1059/b1059> (AB) ZDB-PUB-080227-18; (cleft) pdgfra<b1059/b1059> (AB) ZDB-PUB-080227-18
- fgf10a (fibroblast growth factor 10a): (shape) AB + MO3-fgf10a ZDB-PUB-111027-51; (square) AB + MO3-fgf10a ZDB-PUB-111027-51
- tgfb2 (transforming growth factor, beta 2): (decreased size) AB + MO1-tgfb2 ZDB-PUB-111027-51; (shape) AB + MO1-tgfb2 ZDB-PUB-111027-51
- polr1c (RNA polymerase I and III subunit C): (morphology) polr1c<hi1124Tg/hi1124Tg> ZDB-PUB-160315-7; (morphology) AB + MO1-polr1c ZDB-PUB-160315-7
- gpc4 (glypican 4): (chondrocyte irregular spatial pattern) gpc4<hi1688Tg/hi1688Tg> ZDB-PUB-160722-12; (increased width) gpc4<hi1688Tg/hi1688Tg> ZDB-PUB-160722-12; (decreased length) gpc4<hi1688Tg/hi1688Tg> ZDB-PUB-160722-12
- hdac4 (histone deacetylase 4): (cleft) AB + MO1-hdac4 + MO2-hdac4 ZDB-PUB-120611-1
- wnt5b (wingless-type MMTV integration site family, member 5b): (decreased length) wnt5b<hi2735bTg/hi2735bTg> ZDB-PUB-160722-12; (chondrocyte irregular spatial pattern) wnt5b<hi2735bTg/hi2735bTg> ZDB-PUB-160722-12; (chondrocyte decreased size) wnt5b<hi2735bTg/hi2735bTg> ZDB-PUB-160722-12
- slc10a7 (solute carrier family 10 member 7): (increased width) WT + MO1-slc10a7 ZDB-PUB-180609-12; (cartilage tissue shortened) WT + MO1-slc10a7 ZDB-PUB-180609-12
- crispld2 (cysteine rich secretory protein LCCL domain containing 2): (malformed) WT + MO3-crispld2 ZDB-PUB-120815-13
- med25 (mediator complex subunit 25): (malformed) AB + MO1-med25 ZDB-PUB-110426-8
- tln1 (talin 1): (morphology) tln1<hi3093Tg/hi3093Tg> ZDB-PUB-180502-4; (shortened) tln1<hi3093Tg/hi3093Tg> ZDB-PUB-180502-4; (cell population proliferation disrupted) tln1<hi3093Tg/hi3093Tg>; zf595Tg ZDB-PUB-180502-4; 1 more
- wwp2 (WW domain containing E3 ubiquitin protein ligase 2): (fused with palate) AB + MO1-wwp2 ZDB-PUB-110426-8; (decreased size) AB + MO1-wwp2 ZDB-PUB-110426-8
- nectin1a (nectin cell adhesion molecule 1a): (decreased size) nectin1a<la021885Tg/la021885Tg> ZDB-PUB-210114-12; (morphology) nectin1a<la021885Tg/la021885Tg> ZDB-PUB-210114-12
- capzb (capping actin protein of muscle Z-line subunit beta): (morphology) capzb<hi1858bTg/hi1858bTg> ZDB-PUB-160114-5

Further genes annotated to more specific terms (27):
pax9, duk, nkx3-2, fgf8a, lrp5, trpm7, dcaf7, alx3, nomo, rnf2, nucleolin, hes4, sp7, rspo3, prdm16, uxs1, shoc2, fgf20a, clcn7, panx3, sox9b, polr1d, fosab, tgfb3, cyp26b1,
chd7, ostn
